# hsa-miR-182-3p

Organism: Homo sapiens
Source: DIANA-TarBase v9

Targets supported by CLASH (1):
SLC35B4

Targets supported by HITS-CLIP (30):
AHCYL1, CACNA1H, CFL2, CNOT6, DDB1, FOXO3, GAB1, H2BC21, HBP1, HSPA4, IARS2, KANSL2, MARCHF5, MEGF9, NSMAF, NSUN2, PAK2, POLR1B, PRLR, PRR14L, RAD23A, ROCK1, SMC5, SOS2, TTC13,
UBE2A, WAC, WDR48, ZBTB34, ZNF644

Targets supported by HITS-CLIP, PAR-CLIP (38):
EIF4G1 TP53INP2 DICER1 CNOT4 CENPF BPTF UQCRFS1 AQR PRPF8 HNRNPAB HDAC1 HSP90AA1 HSPA9 ARL8B RAB7A MAGED2 HEATR6 STAU1 CDK12 SF3B2 PGK1 KPNA4 NACC1 GMPS TMBIM6
MAPK1 ETV3 PPP3CA BAZ1A CLTC SON EIF3M CTNNB1 SLC38A2 CSNK1A1 BRD2 AP2B1 PPP1CC

Targets supported by PAR-CLIP (1971):
MTDH, SNX8, TUBB4B, PSMD12, PAXIP1, NUCLEOLIN, NARS1, ARRDC3, TES, NAA10, MPZL1, ICE1, BCORL1, SELENOT, ZMYM3, PCDH7, EHF, MTMR12, GAA, SPTAN1, RNF10, ARF6, NHSL3, TSLIG3C, CRAT,
CHMP1A, TMEM9, SLC25A25, CD81, TTYH3, HNRNPM, FAM50A, LBR, ENO1, KRTCAP3, RBM27, ENHO, SPOPL, ZFYVE26, DGCR2, ABCC1, SUPV3L1, RAB5C, PRUNE1, YWHAE, PRSS23, DBP, MEX3A, ADPGK, STK35,
RBM22, MED13, DPH1, TERF2, RNF26, NXT2, ARGLU1, FBRSL1, TENT4A, SOD2, VPS4A, MAML1, NCOR1, SECTM1, MKLN1, ARHGAP21, RPL31, CSNK1D, CNOT7, CDKN1A, MYO5C, MCM3AP, RBBP6, LOC114841035, NELFA,
SDE2, CDCA8, TTF2, SRSF5, BRI3BP, CKS2, WIPF2, CPSF7, KRT81, CCAR2, CABYR, CEP295, PPDPF, SOX4, WSB2, NAA30, EPHA2, NACA, SPINT1, CEMIP2, CAPZA1, NR1H2, AFDN, SESN2, H6PD,
RPA2, CFL1, HSF2, KLHL42, ZFHX3, CDS1, TTC28, TCTN3, BLOC1S2, PTPN9, RO60, THBS1, CASZ1, CTNNA1, CDC42BPG, LDLRAD3, ATP2B1, SMIM14, SART3, ALG3, NUDCD3, NOP56, ANKHD1-EIF4EBP3, ZNF276, GFM2,
ZER1, DCTN2, CX3CL1, ENSG00000251357, PODXL2, HADHB, EIF4G2, CADM4, KCTD2, CNOT3, SDC3, BAX, FADS3, PRKDC, RPS11, ASXL2, UBXN1, NUP98, NME1, MYH10, SLC25A3, GOT2, RLF, MT-ND5, LPL,
DHX30, TBC1D24, SUDS3, KMT2E, RNF25, G6PD, MRPL38, ALDOC, CDCA3, EIF5A, RAB5A, NTPCR, MSANTD3, ELOVL5, CKLF, GRINA, PLXNB2, SLC39A6, PELP1, ACTR6, NFATC2IP, TNFRSF10B, KMT2D, CSNK2A1, ELL2,
ASXL1, LRRC8B, RPRD1B, ZNF84, HID1, NEMP1, ZNF585B, EGFR, SAMD1, NAA15, PSMA2, P4HB, GRPEL1, ZBTB1, RPN2, POLR2A, NT5C2, UQCRC1, SART1, CEP350, SPCS1, CD9, PPM1A, TOPBP1, ABHD17C,
ZNF625, EXOSC8, CDC50A, YRDC, MTSS2, IRF2BP2, SRPRA, CCT8, SMPD1, SUPT6H, H2AC6, H2BC4, RPL35A, ATXN1, MAL2, MCM7, FOXM1, YTHDC1, OLFML2A, C14orf119, SMC4, RSF1, HSPA5, PFDN6, RAB11B,
POGLUT3, CDR2, PRDX6, PTTG1IP, SF3A2, EGFL8, GET4, SAMD4B, CLMN, ARID1A, RUVBL1, PPP3CB, DENND5A, YME1L1, PPP1R7, PKN2, ANXA6, BCS1L, SCAMP5, PRRC2B, CKB, EIF4B, EIF2AK2, SMAD1, SNRNP48,
TRPS1, C18orf32, RBMX, EPHX1, ESPL1, AGRN, TMEM248, FAM219B, RSPRY1, ODC1, CRTC2, USF2, NDST2, MYO9B, ERGIC2, ELFN2, TJP1, COXFA4L2, GANAB, MTF2, DMTN, UBR7, UBXN11, MRPL48, SLC35A4,
SAFB2, RBSN, HM13, ALAS1, ATF4, VEGFA, KLHL24, TPT1, FUT1, ITGA2, MOAP1, H1-2, NRBP1, CHMP7, ACTG1, POLD1, SPTBN1, ZFYVE19, PPP1R15A, BECN1, UBTF, STARD13, RPS29, RAB33B, TUBA4A,
TERF2IP, ZNF462, KRR1, PXN, RPL8, PUM2, MPP1, KAT6B, COTL1, USF3, SCO2, RIMS4, IQSEC1, SACM1L, PTBP1, GOLGA4, TTC8, NR3C1, GEMIN4, POU2F1, ITPK1, FAM168A, PLXNB1, MRPS18A, MTCL2,
MAPK8IP1, MRPL11, KIDINS220, RNPS1, ABCB6, CREBL2, FNIP1, PHB2, STX6, CD59, MTR, RHOD, CLP1, TUBGCP4, CDS2, MIER3, CCND3, BAMBI, DLGAP4, NCAPG, TBL1XR1, CUTC, SYNRG, POMGNT1, BCKDK,
GPR176, DNMT1, NSMCE2, NOTCH2, PABPC1, NUP155, KRT85, H2AC11, SBNO1, PIP5K1A, ANTXR1, HIPK1, PRKCSH, CNIH4, DCAF1, TEAD1, MT-CO3, DAB2IP, IKZF5, PRKCA, ATP2A2, NCAPD2, AKT2, TRAF3, GATAD1,
SMG5, DHCR24, NSMF, MYH14, TBC1D14, FRMPD4, RBM28, STIL, PHF23, H2AX, TPCN1, DCUN1D1, EYA3, CNPY2, GNB1, SMAD4, BCL9L, CDCP1, EEF1A2, BTBD3, TPM3, SNRPA, TAF15, CNTROB, NUP153,
RFWD3, TFRC, SP1, ADNP, SETDB1, ATF7, SPEN, UBE3A, CLSTN1, STOML2, LRP5, CALM3, SLC25A36, AHCTF1, CREBZF, MKI67, TBC1D5, CALCOCO1, DHX9, NCOA2, RITA1, RNF114, RBM42, ARPC5L, OSBPL9,
FAM107B, SUPT7L, BCL2L13, ETF1, C1orf216, FAM89B, N4BP2L2, APC, TSPYL2, PSMD4, CALM2, PLD3, ARAP1, AGO2, TOP3B, WNK1, TKT, CCT6A, USPL1, UBA6, PAM, S100A9, PLEC, PSMD2, DDI2,
ARFIP2, DCTN6, ARHGEF12, GLIS2, TOMM34, E2F8, IL17RB, FOXA1, SRC, RBM4, FNBP4, KLHDC3, KCNQ3, SH2B1, SMG6, ATF7IP, SMCHD1, ASAP1, VIRMA, RAB10, REV1, ATP10A, ANP32A, ERCC2, CDH1,
DDIT4, ATP6V0B, TBL1X, LRP8, MICAL3, ZNF808, AFF3, PTPN3, BRD8, SBF1, FURIN, ZKSCAN1, PLAU, PSMA7, ASF1B, CHMP3, H2BC8, STIMATE, ARMC5, CLEC2D, SLC25A5, CCDC14, CTCF, CASP2, ABCA2,
HECTD1, MISP, EBPL, POLR1D, FOXP1, FANCA, PGM3, BRD4, PNN, CORO1C, ZDHHC18, UBR5, POGK, EIF4A1, ILK, MAP1B, RNF6, FLII, XPO5, CBFA2T2, EIF5, ATP6V1F, PARS2, ACSS2, TSC22D2,
ZPR1, PEX11B, KPNA2, SRPK2, CIAO1, PSMA5, CHAF1A, DCP2, HDGF, MPLKIP, SLC50A1, ZNF12, DSG2, MARCKSL1, BCL2L11, CDV3, GRPEL2, SLC39A13, CISD2, ANKRD52, CPSF3, ATIC, PPM1F, PTPN14, SENP6,
ZNF805, PSME3IP1, RFX2, ARHGAP5, GNPTAB, SLC7A1, TMED5, BRD1, CBL, ZNF792, PRRC2A, CD2AP, TGIF1, WWC1, PSMC3, LCN2, FLNA, TOPORS, ADAM10, JPT2, WDR26, ARHGEF10, MDM4, RAD21, ANAPC2,
FADS2, PTGFRN, ABCF2, SF3B1, POLD3, YOD1, SLC11A2, TICRR, CAB39, RALGPS2, CNNM3, SRCAP, CMPK1, ATAD2, PRPF38B, ZNFX1, H2BC5, JCAD, SMARCB1, RAP1GDS1, EXOC8, NXF1, NFKB2, TIMM50, DYNC2I2,
LCORL, HDAC2, DYNLL2, CIPC, MTHFD2, KMT2A, ATXN1L, FZD8, FLRT3, USP54, CEP68, GNAS, NSD2, STAT1, SLC41A1, PCDH1, LRRC57, SLC26A6, TAF5L, CSPP1, DUSP3, ATG16L1, MDC1, INSR, PHF13,
TIAL1, NMT1, MAX, SNX17, ZDHHC9, FN1, TMEM45B, BSG, SPPL3, U2AF2, ABHD2, URB2, SGPL1, EIF2B1, CHD4, GSTK1, ANXA5, LCLAT1, RAC3, BCL9, ESYT2, KDELR2, CFAP47, SHOC2, STARD7,
DVL1, TSPAN17, PCBP4, LIN7C, MAPKBP1, TTC17, RGP1, PARD6B, NUS1, USP30, SRPK1, PSMD8, JMJD8, DUSP1, PEA15, RACK1, TXNRD1, MED1, PPRC1, KAT6A, PPM1D, TONSL, LTBR, FXR2, SRRM2,
ATRX, GIT1, RSRC2, ZBTB40, NUF2, UBE2Q1, UBA2, ACTN4, SF3A1, ZNF639, ABHD4, ZRANB1, UBAP1, PPP6R3, ITM2C, MBD1, TMEM132A, CELF1, CSTF1, NUAK1, ZBTB4, ATP1A3, FNTA, JUN, DOT1L,
GIPC3, ZNF121, NPNT, LMBRD1, GDF11, XPO1, DDAH2, VCF1, UBE4A, KCTD20, STEAP3, TRIM28, ANKRD17, PAN3, TINAGL1, MACF1, CCNK, ZMYND19, RBM26, PALS1, PEX26, CSDE1, WHAMM, PKP4, SENP1,
EAF1, SEH1L, INTS1, RUNX1, SIN3A, KBTBD7, CDK6, CDC5L, NUP58, SREBF2, MRPS10, KLHL36, XRN1, SSBP1, ZSWIM8, MRPS35, SPG11, CDC42EP3, XPO7, THAP5, GATA2, COIL, HUWE1, CNIH2, TXLNA,
IRF2BPL, PDZD8, ESCO2, NRIP1, COLGALT1, BTBD7, ATG9A, RNF181, ZNF830, UTP3, SYMPK, VCL, SDF4, ACTR1A, SYPL1, PPP2CB, MT-CO1, UBE2R2, SUMO2, UBE2C, ARL6IP5, SMIM13, IQSEC2, IQGAP1, INIP,
MYCBP2, EPS15L1, SEPTIN9, CLPP, SEC24C, TMEM63B, ALDH1A3, PRNP, H2AC17, PRPS1, LARS1, GLG1, ERBB3, COX7B, RTF2, DBNDD2, PTGS2, HOXA5, CCNL1, TMED2, DPP9, DCAF7, CCAR1, CSNK1E, TBPL1,
AASDHPPT, AMD1, FLNC, TRRAP, GSTP1, ITCH, SF1, NDUFS4, PANK1, MACROH2A1, ZNF207, SLC26A4, IGFBP4, ERGIC1, RFC5, DOCK5, TM9SF4, ATP2B4, MLLT10, ADNP2, LDLR, DDAH1, FOXK1, PPP2R1A, ASAH1,
MRRF, SMAD5, ZNF512B, RAB21, COX7C, BAIAP2L1, LUC7L3, DNAJB11, LSM2, DEDD, NOLC1, MGST1, RABAC1, TBC1D16, NCOA6, MSI2, LATS2, AHNAK, RTL8C, SSB, ITGB1, FLNB, MLLT1, EIF3F, RREB1,
NRAS, PSMD3, PDCD11, MID1IP1, SYBU, ZMYND11, TM4SF1, ZDHHC7, MADD, STX3, PSMC4, GINS1, RBM25, ANKRD40, GLCE, SIK3, MCM4, GRAMD1B, NAF1, COL6A2, PLEKHB2, TRAF4, KIFBP, PTPRS, SMG1,
SMG7, SMIM15, PSAP, KRT18, ALG5, UBE2L3, UPF1, SCAMP3, ARPC5, INTS13, BIN3, DAXX, NHSL1, PSMD1, RAB25, TRIM36, PRKACA, RPL4, LRRC59, ZBTB5, UQCC6, GSPT1, BCAR3, C5orf15, FNDC3B,
PEDS1-UBE2V1, GCN1, MFN2, SEPHS1, MAST4, MAPKAPK5, GHITM, RAB3GAP1, TNFRSF1A, ZBTB7A, PCGF1, CCDC137, MTPN, QRSL1, AR, GALNT6, ARL6IP1, APP, RBMS2, AAK1, CCNG1, SACK1D, FOSL1, HDX, GLOD4,
BCOR, LRRC8A, ASMTL, TRIM47, PHC3, TAF8, DCAF4, TUBG1, SMARCE1, NIPSNAP1, KANSL3, TBC1D13, FKBP4, THRAP3, PSD4, PUM3, MAFB, GNAI2, PPCS, PWP2, ARIH1, OTUD7B, CBX3, AP2M1, DYRK1A,
ALCAM, FBXL3, IER3IP1, GALNT2, WEE1, SLC16A3, BLTP1, ADIPOR2, MTCL1, KMT2B, PURB, WBP11, TBL1Y, ORMDL1, SLBP, INCENP, SDC1, GGH, WDR33, SAMD4A, INO80D, MSL2, SDC4, KDSR, DMPK,
SUPT5H, TOP1, SEPHS2, ZFAND3, YARS1, FBXO44, HNRNPA2B1, ARHGEF2, CALCOCO2, HDHD3, ZZZ3, RABGAP1L, UBXN8, ASH1L, NCKAP1, RAD23B, ADIRF, REEP3, REXO1, SLC39A7, TOP1MT, UNC119, CAP1, GTF3C4, MAP2K7,
ZDHHC5, THOC1, CHP1, MYH9, USP39, TGIF2, ATXN7L3, SENP5, KLC1, TCERG1, PXDN, HIPK3, TASOR2, TET3, GPAA1, KDM4A, TMEM178B, OSTC, SIAH1, ZNF91, YES1, KLF9, DROSHA, SYNPO, ZNF621,
ANLN, GOLM1, MCM2, LMNB2, EVI5L, BTG2, ADORA2B, KTN1, PARP1, PCNP, POLE, SACK1A, CEP170B, TRAM1, COLEC12, TAF4, RABL3, NCAPH, MLEC, MFAP1, ZFAND6, FAM110B, ERBIN, CCT7, DSC2,
SF3B4, IMPDH1, EFCAB14, ZNF562, PTPRF, ESYT1, CMC2, CLIP1, POMGNT2, ALDH18A1, MRPL4, ZFP36L1, SLC4A2, HIP1, IPO5, FRS2, SMARCA4, SEC13, SLC35B2, AKAP9, HSP90AB1, UBE2N, RCC1, TGM2, TNFRSF12A,
CDCA5, HNRNPK, COPZ1, TRIB1, CCDC183, SKIC2, THBS2, DYNLRB1, TMPO, DPF2, PSMA1, TMCO1, KDM5C, CALU, MYADM, ATP1B1, MIDN, MTMR2, SEMA6A, COMMD7, CCDC134, FHIP2A, SH3BP5L, CALM1, CTC1,
MAPRE1, SUCO, ZFC3H1, SESN3, AEN, CLPTM1, KDM4B, RBBP8, MASTL, WWP2, ACSL3, PTCD1, CCNB1, NUP160, MTMR4, SPECC1L, TSR1, VPS39, RPS5, TFAP4, UBN2, NUTF2, FBXW5, GNS, PRELID1,
TPM4, TUBB, STT3B, USP3, TAB3, IRX5, ACTR2, PTPRJ, EIF3CL, MRPL21, H2BC12, TTLL12, ITPKB, KLHL8, DNASE2, H2AC13, SLC26A2, NDEL1, CIZ1, POLR2K, DIPK2A, NCSTN, PTBP2, PPP1CA, USP36,
PPP1R11, VGLL4, E2F7, KIF3B, ANKRD50, CKLF-CMTM1, ODF2, NDUFS2, SRRT, HSPG2, TYK2, ACE, TIMM21, ATM, MYL12B, TATDN2, ELOC, INO80, PSMD11, ZNF180, SMG8, HAPSTR1, TARDBP, CD151, PLCB3,
DNAL1, PLAGL2, OASL, RPN1, IL4R, PPP2R5C, SETX, PNMA2, PCBP1, ELK4, RLIM, DDR1, SPRED3, GNA13, CNOT11, USP34, FAM53B, PUS3, SLC30A7, OAS3, DHX15, COX10, RNF213, VPS72, NPLOC4,
GSR, IFIT3, RTKN2, MT-ATP6, PA2G4, TULP4, GUSB, CCT4, TUBG2, AGO1, MBOAT7, H3C6, RAB11FIP1, ZMYM2, TLN1, CACUL1, RARG, TOMM40, NELFCD, FKBP10, TECR, PRPF6, SREBF1, SLC19A2, NUCKS1,
AKT1, SMARCA5, MLLT6, EXOSC10, TIMM9, LARGE2, LARP1, COX16, TP53BP2, H3C10, DYNLT1, TUT1, COL8A2, RPL11, IGF1R, DENND4B, FASN, ABHD17B, CNN3, RND2, HIVEP2, HNRNPA1, NEURL4, SCD, TNRC6A,
NUCB1, AP2S1, F2RL1, PIEZO1, SERPINH1, WDR73, LENG8, PDXK, DLAT, RNF43, CSAG1, NAA60, SKP2, RNF111, PPAN-P2RY11, UBAP2, CLPB, AGAP3, TMEM184B, NFYA, PBX3, COL12A1, CALD1, COX6B1, H2AC21,
KPNB1, CABLES1, CMYA5, ENSG00000284292, PRRC1, PTCH1, FOXRED2, FANCD2, HSP90B1, LPCAT3, UBR4, RPS24, GUCD1, TNS4, GSE1, ATP8B1, RPS23, DNAJC7, RARA, HIF1A, NMRAL1, MDN1, ARPC2, C5orf22, SAYSD1,
RIF1, MEAF6, RBM47, G3BP2, PGGT1B, ZGRF1, ZSCAN29, VAPB, CD2BP2, JPH1, ZNF800, CLK3, SLC4A3, BLTP2, PRDM4, WNT7B, NGDN, XAB2, GUCY1A2, ZFP91, DMAC2L, TOP2B, CCT3, ARCN1, ZMIZ1,
BIRC5, ZNF398, GALNT1, MGA, PSMA4, BAZ2A, MIA3, CHMP5, NDUFB8, ARIH2, SYS1, GALNT7, WDR46, PPP2R2A, TMED7, LETM1, BAG3, ZZEF1, WASF2, HNRNPF, PTOV1, HGS, RAB6A, NOTCH1, ATG13,
UBE2J2, CLK1, CHMP2B, DDX39B, NF2, KYAT1, ACACA, C1orf122, ZNF689, CEP78, SLC61A1, FZD5, RPL7A, WDR74, MYL6, GTF3C1, HYOU1, NFKBIA, GPI, ZBED4, DCAF5, CDK1, AMZ2, MCTP2, ANXA2,
PSMB4, REV3L, LAMTOR1, COG1, PGD, PIGW, CBX6, TPD52L2, ANXA11, IL6, IL10RB, APLP2, MAP2K3, DNTTIP2, STMN1, SRRM1, ABCD3, TOR1AIP1, CC2D1A, PTPRG, ADSS1, GOT1, MAP4, VIM, AHNAK2,
MARCKS, MFHAS1, HNRNPU, ADCY1, BTBD1, PPP1CB, SCAMP2, CRKL, WBP2, ARMC8, MAGOH, KRT19, ATMIN, CENPO, SMARCD2, ZBTB10, BTN2A1, MRPS7, TMEM167A, OPA1, PIAS4, GOLGA3, LSG1, RPL27A, IRS2,
SLC7A5, NFE2L1, CPNE3, CAPRIN1, TCF3, USF1, SYNE2, TTC7A, MAEA, LOXL2, HARS2, URB1, RAB8A, USP44, CPD, FBXW11, CASC3, LAMA5, ADGRL2, RPL10A, RBFOX2, SUGT1, SNRPD3, GAREM1, PIAS2,
RGMB, SPINDOC, SMIM12, GNAQ, ZNHIT3, FGFR1OP2, NR2C2AP, ZFR, LSM8, COPS7B, CNPPD1, ATP5F1A, CHML, FOSL2, MRPS34, SCAP, ABLIM3, MAGED1, OSMR, TNFRSF21, IPO9, TMEM184A, CNOT12, FARSA, RANBP6,
CENPB, RPL23, RPLP2, NSFL1C, EDEM3, CCDC80, ETV5, ERGIC3, ZNF622, DNAJC5, SIPA1L1, MYO1C, SYNJ1, NR2F2, NUDT21, FTH1, PTK7, HIPK2, PRR11, RPS25, MANF, DBR1, NUFIP2, RBM3, MANBAL,
CREBBP, BUB3, TNS3, LAMB2, SACS, ATP6V0E1, ZNF93, MRPL20, TOR1B, MAPKAPK2, S100A16, ZNF561, RMC1, OXSR1, RNASEH2A, TPX2, ARID3A, CEP170, EIF3C, MYNN, UBA52, ATXN2L, ST14, SPRING1, GATAD2A,
PGRMC1, SQSTM1, CRIM1, VEZT, TFG, H2AZ1, PSME4, BLTP3B, EXPH5, NQO1, LRATD1, SHCBP1, PUM1, E2F1, FBXW8, FGF18, GTF2H4, ELF1, ANO8, DIDO1, EMC1, NUP210, BCL2L2, KCNK15, SDAD1,
ADAR, MTERF3, STK24, PTPN1, MKNK2, SPAG7, CEBPG, IQGAP3, YKT6, MEX3C, BTAF1, RHBDD2, CBLL1, MAP2K4, UHMK1, TSLIG3A, AHDC1, FDFT1, UBA1, METTL25B, PRMT2IP, PITPNM2, NUMA1, HEMK1, H1-4,
CAD, WLS, CHD6, DOLPP1, TXNDC11, VDAC1, IP6K1, KCTD15, METTL9, MED13L, PHC2, RC3H1, SCARB2, TMOD3, TMEM87A, FNDC3A, SPTLC2, ITPKC, FZR1, RPS21, SETD5, CDH3, CTDSP2, BCL2L1, ATP6V0E2,
EPC1, GIGYF1, INTS5, CANX, MAGI1, SNRNP200, ACBD3, ARF1, PLOD1, FBL, EDC3, CELSR3, LOC128125822, ZNF292, KIFC2, EIF2S2, ATP13A2, FTSJ3, ASB1, IARS1, ENSG00000263020, BCAT2, RPS6KC1, HSPA8, EFNA1,
EEF2, UBQLN1, CMTM6, DAP3, NCLN, EXO1, SEC61A1, SPINT2, TMEM222, DAP, PI4K2A, PANK3, FZD4, SLC39A14, ITGA6, NSD1, SH3PXD2A, ARHGAP29, EVI5, SLC25A6, KIAA1217, DCAF8, LASP1, GNAI3, YWHAZ,
GFOD2, LCOR, SCAF4, SERBP1, MTMR3, ARHGEF17, SF3B3, LMO3, PCYT1A, LRP12, DHX38, GABARAP, SLC2A1, C1QBP, GOLGB1, AIF1L, SIDT2, SPAG5, LPIN2, POLR2B, TUBB2B, OS9, COA1, ALKBH5, RAE1,
HAX1, SEMA7A, P3H4, STRN4, NGEF, WDR45B, WDR20, PSMD9, DHX35, RPS19BP1, CWC22, ENSA, CLN6, EMC6, TWF1, UBE2D3, H2BC6, KPNA1, C8orf33, AHR, NAV1, NPEPPS, TBC1D9B, KMT2C, DNAJA2,
ITGB5, EMC9, METTL16, ATP1A1, PDIA3, NFAT5, ARHGAP31, GUCY1A1, SERINC1, EIF4E2, TSPAN31, PLK1, ARID4B, CIC, UBAP2L, MPRIP, CD63, DCPS, SCYL3, ATN1, ZNF654, EXD2, EPRS1, LINGO4, REL,
ATP5MC1, FAM20B, RPS20, ARPP19, LTA4H, DDX24, ITGB4, SSH1, HNRNPUL1, TNRC6C, ABL1, TNFAIP2, MDH2, DLG5, SCAF11, CHKB, MSANTD7, RBM10, ENSG00000258674, NCKAP5L, C1orf52, SH2B3, AURKB, FTL, NUP214,
C2CD2L, PICALM, RGS3, ADGRL1, MMP24, ZNF710, PPM1G, XBP1, SSU72, CDH2, PPP2R5D, SPIN4, EPCAM, SYDE1, PRC1, CLTB, TCF20, PI4KA, C3orf38, SLC39A1, CCDC6, FBXW2, AZIN1, PSME3, TKFC,
ATAD3B, POLR3D, DYNC1H1, MED15, SLC35B1, CSF1, CHD2, SH3BP2, TANC2, TRIM25, UNK, MRPL24, PRRC2C, GRHPR, TMUB2, MUC5B, KLF10, HNRNPDL, DCBLD2, ZFHX4, OLA1, CIT, E2F3, SMC1A, SHROOM3,
CHAMP1, ITGA3, WDR37, ANXA1, UBN1, LRRC8D, DIAPH1, EIF3A, TRIM56, SNAP29, KRAS, DNAJC3, DTX3, PHF12, REST, CDC42SE1, TLE4, PI4KB, PRR12, LATS1, PAFAH1B1, SIPA1L3, DIS3L, HMGB3, EFHD2,
CCN1, ARFGEF3, POP7, RAB3B, PLEKHA3, HDAC3, ONECUT2, PHLDB2, RASSF3, BTN3A2, SUN2, CEBPZ, TOX4, NR2C2, COL6A3, DRAP1, AK2, ABCC10, SAR1B, LHFPL2, DAG1, NISCH, DDOST, TNRC6B, NETO2,
KLHL15, UBE2G1, ITPR3, RBM5, ENSG00000260836, ULK1, RALGAPB, DNAJC14, ZNF778, KIF1C, REPIN1, TPI1, TNPO2, PATL1, ETV6, CINP, GNA11, YWHAB, TP53BP1, NCOR2, SEMA4B, PER1, TRIM3, NUP205, HECTD4,
NFIX, TRIM35, KLF11, THUMPD3, CBX5, KDM6B, MAZ, AKAP11, DPAGT1, CHD3, IRAK1, MBD6, PSMC3IP, HERC1, SMARCC2, GPAT4, CCDC97, GINS3, NOP58, SEPTIN2, CNOT1, CAMSAP2, ZBTB22, APPL2, ZNF410,
MOB1A, H2BC13, CSTF2T, DST, ASIC1, GARS1, IL1B, STC2, PANX1, PSEN2, SETD2, PRCC, TOMM22, ZNF652, UBE3B, CENPN, HDLBP, BLTP3A, ZNF217, NIPBL, MSH6, LUC7L, NBL1, CTBP1, AP3M1,
ANP32B, FEM1B, SEC22C, EIF1, GET3, EGLN2, SETD1B, ZNF724, PEX5, FHIP1B, MAST3, TNRC18, RPL28, BUD31, ENDOD1, AFTPH, PCNX3, GSK3A, BTBD2, ACTN1, SPIN1, WWTR1, PRKAA1, FKBP8, POGZ,
KIF20A, MICALL1, SRSF2, TMEM214, PRMT5, INSIG1, ITGA5, ASPH, HSPH1, OSBP, SELENOK, KIAA1549, PKM, PMEPA1, ILF3, POLA2, VAC14, SHISAL1, MED8, TRIO, CCDC47
